# autosomal recessive progressive external ophthalmoplegia

Organism: Homo sapiens
Source: GenCC gene-disease validity submissions

Genes (4):
- TK2 (thymidine kinase 2): supportive (autosomal recessive, Orphanet) PMID:21937588
- TOP3A (DNA topoisomerase III alpha): supportive (autosomal recessive, Orphanet) PMID:29290614 PMID:36544354
- POLG (DNA polymerase gamma, catalytic subunit): supportive (autosomal recessive, Orphanet) PMID:11431686 PMID:20301791
- RRM1 (ribonucleotide reductase catalytic subunit M1): supportive (autosomal recessive, Orphanet) PMID:35617047

Identifier: MONDO:0016810
